Organism: Homo sapiens
Source: Harmonizome dataset Pathway Commons Protein-Protein Interactions
Set type: interacting protein
Association: protein-protein associations from low-throughput or high-throughput protein-protein interaction data
Measurement: association by data aggregation

Genes (11):
CUL5, ERBB2, GAPDH, HNF4A, IL6ST, JAK1, JAK2, MYC, OSM, TAF1, UBC

Set: OSMR
oncostatin M receptor. This gene encodes a member of the type I cytokine receptor family. The encoded protein heterodimerizes with interleukin 6 signal transducer to form the type II oncostatin M receptor and with interleukin 31 receptor A to form the interleukin 31 receptor, and thus transduces oncostatin M and interleukin 31 induced signaling events. Mutations in this gene have been associated with familial primary localized cutaneous amyloidosis. Alternatively spliced transcript variants encoding different isoforms have been found for this gene. [provided by RefSeq, Dec 2009] (NCBI Entrez Gene Database, 9180)
Link: http://www.ncbi.nlm.nih.gov/gene/9180
